# protein neddylation

Organism: Xenopus tropicalis
Source: Gene Ontology annotations
Aspect: biological process
Evidence codes: IBA biological aspect of ancestor; IEA electronic annotation; ISS sequence or structural similarity

Covalent attachment of the ubiquitin-like protein NEDD8 (RUB1) to another protein.

Genes annotated directly (4):
- uba3 (ubiquitin like modifier activating enzyme 3): acts upstream of or within, IEA | involved in, IBA
- ube2f (ubiquitin conjugating enzyme E2F (putative)): acts upstream of or within, ISS; IEA
- ube2m (ubiquitin conjugating enzyme E2M): acts upstream of or within, ISS; IEA
- nae1 (NEDD8 activating enzyme E1 subunit 1): acts upstream of or within, IEA

Genes annotated directly: involved in, IBA (5):
- dcun1d1 (DCN1, defective in cullin neddylation 1, domain containing 1)
- dcun1d2 (DCN1, defective in cullin neddylation 1, domain containing 2)
- dcun1d3 (DCN1, defective in cullin neddylation 1, domain containing 3)
- dcun1d5 (DCN1, defective in cullin neddylation 1, domain containing 5)
- nedd8 (neural precursor cell expressed, developmentally down-regulated 8)

Identifier: GO:0045116
Synonyms: RUB1-protein conjugation
Parent terms: is a protein modification by small protein conjugation
